# asparagine transport

Organism: Danio rerio
Source: Gene Ontology annotations
Aspect: biological process
Evidence codes: IEA electronic annotation; ISS sequence or structural similarity

The directed movement of asparagine, alpha-aminosuccinamic acid, into, out of or within a cell, or between cells, by means of some agent such as a transporter or pore.

Genes annotated directly (3):
- slc38a2 (solute carrier family 38 member 2): involved in, IEA
- slc38a7 (solute carrier family 38 member 7): involved in, ISS
- slc38a9 (solute carrier family 38 member 9): involved in, ISS

Identifier: GO:0006867
Parent terms: is a neutral amino acid transport; is a carboxylic acid transport; is a nitrogen compound transport
